# cholestenol delta-isomerase activity

Organism: Arabidopsis thaliana
Source: Gene Ontology annotations
Aspect: molecular function
Evidence codes: IEA electronic annotation

Catalysis of the reaction: 5-alpha-cholest-7-en-3-beta-ol = 5-alpha-cholest-8-en-3-beta-ol.

Genes annotated directly (1):
- HYD1 (C-8,7 sterol isomerase): enables, IEA

Identifier: GO:0047750
Synonyms: cholestenol D-isomerase activity
Parent terms: is a intramolecular oxidoreductase activity, transposing C=C bonds
